RPL39 (Saccharomyces cerevisiae): relations recorded in curated interaction databases

RPL39 interacts with GCN1 (IntAct) [PMID 22404850]; NOC4 (BioGRID) [PMID 29361028]; ORC1 (BioGRID) [PMID 20595233]; RPF2 (IntAct/BioGRID) [PMID 21926967, 23788678, 28115637]; TOM1 (BioGRID) [PMID 27552055].
RPL39 is in a complex with RPL10 (IntAct) [PMID 14681455]; RPL23A (IntAct) [PMID 14681455]; RPL28 (IntAct) [PMID 14681455]; RPL29 (IntAct) [PMID 14681455]; RPL3 (IntAct) [PMID 14681455]; RPL30 (IntAct) [PMID 14681455]; RPL32 (IntAct) [PMID 14681455]; RPL38 (IntAct) [PMID 14681455]; RPL5 (IntAct) [PMID 14681455].